# squamous, large intestine

Organism: Homo sapiens
Source: Human Reference Atlas ASCT+B tables
Organ: large intestine

Gene markers (2):
- keratin 5/6
- p60

Protein markers (4):
- keratin 19
- p60
- keratin 7
- keratin 5/6

Located in: anal gland; epithelium
